# Elevated expression in midbrain (brain region)

Organism: Homo sapiens
Source: Human Protein Atlas

Genes (87):
- AGR3 (anterior gradient 3, protein disulphide isomerase family member): (region enhanced, 7.0 nTPM)
- AGTR1 (angiotensin II receptor type 1): (region enriched, 17.2 nTPM)
- ALDH1A1 (aldehyde dehydrogenase 1 family member A1): (region enhanced, 738.6 nTPM)
- AMIGO2 (adhesion molecule with Ig like domain 2): (region enhanced, 75.4 nTPM)
- CABS1 (calcium binding protein, spermatid associated 1): (region enhanced, 1.1 nTPM)
- CCDC17 (coiled-coil domain containing 17): (region enhanced, 1.9 nTPM)
- CCKAR (cholecystokinin A receptor): (group enriched, 14.6 nTPM)
- CFAP141 (cilia and flagella associated protein 141): (region enhanced, 6.9 nTPM)
- CFHR1 (complement factor H related 1): (region enhanced, 1.7 nTPM)
- CHRNB3 (cholinergic receptor nicotinic beta 3 subunit): (group enriched, 22.1 nTPM)
- CLEC3A (C-type lectin domain family 3 member A): (region enriched, 8.1 nTPM)
- CNPY1 (canopy FGF signaling regulator 1): (group enriched, 8.6 nTPM)
- COL6A5 (collagen type VI alpha 5 chain): (group enriched, 3.3 nTPM)
- CROCC2 (ciliary rootlet coiled-coil, rootletin family member 2): (group enriched, 13.6 nTPM)
- CRYBA2 (crystallin beta A2): (group enriched, 23.4 nTPM)
- CSN3 (casein kappa): (region enhanced, 1.3 nTPM)
- DDC (dopa decarboxylase): (group enriched, 179.5 nTPM)
- DEFB1 (defensin beta 1): (group enriched, 4.7 nTPM)
- DHRS2 (dehydrogenase/reductase 2): (group enriched, 2.0 nTPM)
- DNAAF1 (dynein axonemal assembly factor 1): (group enriched, 13.3 nTPM)
- EN1 (engrailed homeobox 1): (region enriched, 42.8 nTPM)
- EN2 (engrailed homeobox 2): (group enriched, 16.7 nTPM)
- ENSG00000289710: (region enhanced, 1.6 nTPM)
- FDCSP (follicular dendritic cell secreted protein): (region enhanced, 1.2 nTPM)
- FERD3L (Fer3 like bHLH transcription factor): (region enhanced, 12.8 nTPM)
- FEV (FEV transcription factor, ETS family member): (group enriched, 153.7 nTPM)
- FGF23 (fibroblast growth factor 23): (group enriched, 27.6 nTPM)
- FOXA1 (forkhead box A1): (region enriched, 7.6 nTPM)
- FOXA2 (forkhead box A2): (region enriched, 5.5 nTPM)
- GABRE (gamma-aminobutyric acid type A receptor subunit epsilon): (group enriched, 81.8 nTPM)
- GATA3 (GATA binding protein 3): (group enriched, 66.0 nTPM)
- GCHFR (GTP cyclohydrolase I feedback regulator): (region enhanced, 127.4 nTPM)
- GPR151 (G protein-coupled receptor 151): (region enriched, 17.7 nTPM)
- GRP (gastrin releasing peptide): (region enriched, 56.4 nTPM)
- GSC2 (goosecoid homeobox 2): (group enriched, 1.2 nTPM)
- HMX2 (H6 family homeobox 2): (region enhanced, 4.7 nTPM)
- HTR1D (5-hydroxytryptamine receptor 1D): (region enhanced, 25.4 nTPM)
- IGHJ4 (immunoglobulin heavy joining 4): (region enhanced, 65.3 nTPM)
- IGHV4-4 (immunoglobulin heavy variable 4-4): (region enriched, 9.4 nTPM)
- IRX4 (iroquois homeobox 4): (group enriched, 1.6 nTPM)
- KLHL1 (kelch like family member 1): (region enhanced, 69.8 nTPM)
- LHX9 (LIM homeobox 9): (region enhanced, 36.1 nTPM)
- LPO (lactoperoxidase): (region enhanced, 5.8 nTPM)
- MUC7 (mucin 7, secreted): (region enhanced, 1.5 nTPM)
- MYO18B (myosin XVIIIB): (group enriched, 1.8 nTPM)
- NKX6-1 (NK6 homeobox 1): (region enhanced, 30.8 nTPM)
- NPNT (nephronectin): (region enhanced, 63.8 nTPM)
- NTS (neurotensin): (group enriched, 20.6 nTPM)
- NTSR1 (neurotensin receptor 1): (region enriched, 25.2 nTPM)
- NXPH2 (neurexophilin 2): (group enriched, 16.2 nTPM)
- PAX5 (paired box 5): (region enhanced, 14.3 nTPM)
- PDCD1 (programmed cell death 1): (region enhanced, 3.1 nTPM)
- PITX3 (paired like homeodomain 3): (region enriched, 12.3 nTPM)
- POU4F1 (POU class 4 homeobox 1): (group enriched, 11.5 nTPM)
- POU4F2 (POU class 4 homeobox 2): (group enriched, 16.7 nTPM)
- PPP1R17 (protein phosphatase 1 regulatory subunit 17): (group enriched, 21.3 nTPM)
- PTH2 (parathyroid hormone 2): (region enhanced, 7.8 nTPM)
- RGS16 (regulator of G protein signaling 16): (group enriched, 144.7 nTPM)
- RORC (RAR related orphan receptor C): (group enriched, 2.5 nTPM)
- RSPO2 (R-spondin 2): (region enhanced, 51.5 nTPM)
- SDC1 (syndecan 1): (region enriched, 36.5 nTPM)
- SHISA3 (shisa family member 3): (group enriched, 29.0 nTPM)
- SIM1 (SIM bHLH transcription factor 1): (group enriched, 2.8 nTPM)
- SLC10A4 (solute carrier family 10 member 4): (region enhanced, 79.9 nTPM)
- SLC17A8 (solute carrier family 17 member 8): (group enriched, 18.5 nTPM)
- SLC18A1 (solute carrier family 18 member A1): (region enriched, 8.5 nTPM)
- SLC18A2 (solute carrier family 18 member A2): (group enriched, 173.0 nTPM)
- SLC35D3 (solute carrier family 35 member D3): (group enriched, 4.7 nTPM)
- SLC6A3 (solute carrier family 6 member 3): (region enriched, 133.7 nTPM)
- SLC6A4 (solute carrier family 6 member 4): (group enriched, 507.8 nTPM)
- SMR3A (submaxillary gland androgen regulated protein 3A): (region enhanced, 1.2 nTPM)
- SMR3B (submaxillary gland androgen regulated protein 3B): (region enhanced, 1.6 nTPM)
- SRD5A2 (steroid 5 alpha-reductase 2): (region enriched, 2.2 nTPM)
- TEKT4 (tektin 4): (region enhanced, 3.1 nTPM)
- TFAP2B (transcription factor AP-2 beta): (group enriched, 19.8 nTPM)
- TFAP2D (transcription factor AP-2 delta): (region enriched, 13.4 nTPM)
- TFF3 (trefoil factor 3): (region enriched, 4.6 nTPM)
- TH (tyrosine hydroxylase): (group enriched, 416.9 nTPM)
- TNNI3 (troponin I3, cardiac type): (region enhanced, 5.4 nTPM)
- TPH1 (tryptophan hydroxylase 1): (region enhanced, 22.5 nTPM)
- TPH2 (tryptophan hydroxylase 2): (group enriched, 631.8 nTPM)
- TRAV38-2DV8 (T cell receptor alpha variable 38-2/delta variable 8): (region enhanced, 2.5 nTPM)
- TRGV8 (T cell receptor gamma variable 8): (region enhanced, 6.8 nTPM)
- UCN3 (urocortin 3): (group enriched, 1.2 nTPM)
- VIP (vasoactive intestinal peptide): (group enriched, 78.0 nTPM)
- VSX2 (visual system homeobox 2): (group enriched, 1.0 nTPM)
- ZAR1 (zygote arrest 1): (region enhanced, 7.0 nTPM)
